Organism: Xenopus tropicalis
Source: Gene Ontology annotations
Aspect: biological process
Evidence codes: IEA electronic annotation

Genes annotated directly: acts upstream of or within, IEA (10):
rab35, rab4b, rab9a, rab33b, rab30, rab39b, rab21, rab15, rab12, rab33a

GO term: Rab protein signal transduction
An intracellular signaling cassette in which a small monomeric GTPase of the Rab subfamily relays a signal.
Identifier: GO:0032482
Parent terms: is a small GTPase-mediated signal transduction
